Disease: mitochondrial complex I deficiency, nuclear type 4
Species: Homo sapiens
Database: GenCC gene-disease validity submissions
Identifier: MONDO:0032609

Genes (1):
- NDUFV1 (NADH:ubiquinone oxidoreductase core subunit V1): definitive (autosomal recessive, Ambry Genetics); strong (autosomal recessive, Labcorp Genetics (formerly Invitae)) PMID:10080174 PMID:11349233; definitive (autosomal recessive, G2P); strong (autosomal recessive, PanelApp Australia) PMID:34807224
